Organism: Homo sapiens
Source: Enrichr library Rummagene kinases
Set type: gene sets mined from supplementary tables of open-access papers
Resource: https://rummagene.com/

Genes (93):
ADM, AGPAT2, ASPHD1, ATF3, ATP5F1D, BBLN, BRI3, CBLC, CBX4, CD81, CDC34, CDC42EP5, CEBPB, CHCHD10, CSNK2B, CTSD, DDIT4, DGKE, DUSP5, EDN2, ELAVL1, EREG, ERRFI1, FGFBP1, GCOM1,
GDF15, GFPT1, GRINA, H1-10, HECA, HMGB2, HSPA1B, JUN, JUNB, KLF5, LURAP1L, MAP1LC3B, MAP1LC3B2, MAPRE3, MB21D2, MEF2C, MRPL23, MT-ATP6, MT-CYB, MUC1, MXD1, MYZAP, MZT2A, MZT2B, NR1D1,
OVOL1, PABPN1, PARD6B, PARL, PATL1, PCBP2, PDLIM4, PICALM, PIM3, POLR2M, PPP1R15A, PPP3R1, PTP4A1, RAB12, RAB5A, RNF126, RPP25, RPS28, RRAD, SCAND1, SEC24A, SEC24B, SERTAD2, SLC1A5, SLC20A1,
SLC2A1, STARD10, SUDS3, SULT2B1, TIPARP, TNFSF9, TPD52, TSC22D1, TUFT1, UBALD2, UBE2B, UGCG, WEE1, YOD1, ZFP36, ZFP36L1, ZNF524, ZYX

Set: PMC7553275-ppat.1008851.s008.xlsx-UP HS Genes overlap-Common To Duodenum Jejunum And Colon MAP3K14
Study: PMC7553275
